# retina vasculature morphogenesis in camera-type eye

Organism: Homo sapiens
Source: Harmonizome dataset GO Biological Process Annotations
Set type: biological process
Association: gene-biological process associations from curated gene annotations
Measurement: association by literature curation

The process in which the vasculature of the retina is generated and organized. (Gene Ontology, GO_0061299)

Genes (11):
ARHGEF15, CLIC4, COL4A1, CYP1B1, FZD4, LAMA1, LRP5, NDP, NRP1, RHOJ, SLC4A7

Link: http://amigo.geneontology.org/amigo/term/GO:0061299
